GOBP_REGULATION_OF_EATING_BEHAVIOR
Mus musculus, MSigDB 2026.2.Mm, GO biological process

regulation of eating behavior

Exact source: GO:1903998

Members (26):
- Agrp (agouti related neuropeptide)
- Ahr (aryl-hydrocarbon receptor)
- Cartpt (CART prepropeptide)
- Cck (cholecystokinin)
- Crh (corticotropin releasing hormone)
- Dgat1 (diacylglycerol O-acyltransferase 1)
- Fto (FTO alpha-ketoglutarate dependent dioxygenase)
- Ghrl (ghrelin)
- Ghsr (growth hormone secretagogue receptor)
- Gnai1 (G protein subunit alpha i1)
- Lepr (leptin receptor)
- Mc4r (melanocortin 4 receptor)
- Mtor (mechanistic target of rapamycin kinase)
- Napepld (N-acyl phosphatidylethanolamine phospholipase D)
- Nmu (neuromedin U)
- Npsr1 (neuropeptide S receptor 1)
- Npy (neuropeptide Y)
- Npy2r (neuropeptide Y receptor Y2)
- Opn3 (opsin 3)
- Oprk1 (opioid receptor, kappa 1)
- Pomc (pro-opiomelanocortin-alpha)
- Pyy (peptide YY)
- Rspo1 (R-spondin 1)
- Sgip1 (SH3-domain GRB2-like (endophilin) interacting protein 1)
- Slc24a4 (solute carrier family 24 (sodium/potassium/calcium exchanger), member 4)
- Ttc21b (tetratricopeptide repeat domain 21B)
